# negative regulation of interleukin-12 production (GO:0032695)

Organism: Rattus norvegicus
Source: miEAA, GO Annotations indirect mature

microRNAs (4):
- rno-miR-144-3p
- rno-miR-146a-5p
- rno-miR-344b-1-3p
- rno-miR-9a-5p
